GO term: potassium ion transmembrane transporter activity
Species: Danio rerio
Database: Gene Ontology annotations
Description: Enables the transfer of potassium ions (K+) from one side of a membrane to the other.
Identifier: GO:0015079
Synonyms: potassium transporter activity
Parent terms: is a metal ion transmembrane transporter activity
Child terms with annotated genes: potassium channel activity (119); P-type potassium transmembrane transporter activity (1); potassium:sodium symporter activity (5); potassium:chloride symporter activity (14); solute:potassium antiporter activity (9)
Aspect: molecular function
Evidence codes: IDA direct assay

Genes annotated directly (1):
- kcnh3 (potassium voltage-gated channel subfamily H member 3): enables, IDA PMID:28443815

Further genes annotated to more specific terms (142):
- abcc9 (ATP binding cassette subfamily C member 9)
- atp1a3a (ATPase Na+/K+ transporting subunit alpha 3a)
- cngk (cyclic nucleotide-gated potassium channel)
- grik1a (glutamate ionotropic receptor kainate type subunit 1a)
- grik1b (glutamate ionotropic receptor kainate type subunit 1b)
- grik2 (glutamate ionotropic receptor kainate type subunit 2)
- grik3 (glutamate ionotropic receptor kainate type subunit 3)
- grik4 (glutamate ionotropic receptor kainate type subunit 4)
- grik5 (glutamate ionotropic receptor kainate type subunit 5)
- hcn1 (hyperpolarization activated cyclic nucleotide gated potassium channel 1)
- hcn2b (hyperpolarization activated cyclic nucleotide gated potassium and sodium channel 2b)
- hcn3 (hyperpolarization activated cyclic nucleotide gated potassium channel 3)
- hcn4 (hyperpolarization activated cyclic nucleotide gated potassium channel 4)
- hcn4l (hyperpolarization activated cyclic nucleotide-gated potassium channel 4l)
- kcna10a (potassium voltage-gated channel subfamily A member 10a)
- kcna10b
- kcna1a (potassium voltage-gated channel subfamily A member 1a)
- kcna1b (potassium voltage-gated channel subfamily A member 1b)
- kcna2a
- kcna2b (potassium voltage-gated channel subfamily A member 2b)
- kcna3a (potassium voltage-gated channel subfamily A member 3a)
- kcna3b
- kcna4 (potassium voltage-gated channel subfamily A member 4)
- kcna5
- kcna7 (potassium voltage-gated channel subfamily A member 7)
- kcnab1a (potassium voltage-gated channel subfamily A regulatory beta subunit 1a)
- kcnab1b (potassium voltage-gated channel subfamily A regulatory beta subunit 1b)
- kcnab2a (potassium voltage-gated channel subfamily A regulatory beta subunit 2a)
- kcnab2b (potassium voltage-gated channel subfamily A regulatory beta subunit 2b)
- kcnb1 (potassium voltage-gated channel subfamily B member 1)
- kcnb2a (potassium voltage-gated channel subfamily B member 2a)
- kcnb2b (potassium voltage-gated channel subfamily B member 2b)
- kcnc1b (potassium voltage-gated channel subfamily C member 1b)
- kcnc3a (potassium voltage-gated channel subfamily C member 3a)
- kcnc3b (potassium voltage-gated channel subfamily C member 3b)
- kcnd1 (potassium voltage-gated channel subfamily D member 1)
- kcnd2 (potassium voltage-gated channel subfamily D member 2)
- kcnd3 (potassium voltage-gated channel subfamily D member 3)
- kcne4 (potassium voltage-gated channel subfamily E regulatory subunit 4)
- kcnf1b (potassium voltage-gated channel modifier subfamily F member 1b)
- kcng2 (potassium voltage-gated channel modifier subfamily G member 2)
- kcng3 (potassium voltage-gated channel modifier subfamily G member 3)
- kcng4a (potassium voltage-gated channel modifier subfamily G member 4a)
- kcng4b (potassium voltage-gated channel modifier subfamily G member 4b)
- kcnh1a (potassium voltage-gated channel subfamily H member 1a)
- kcnh1b (potassium voltage-gated channel subfamily H member 1b)
- kcnh2a (potassium voltage-gated channel subfamily H member 2a)
- kcnh2b (potassium voltage-gated channel subfamily H member 2b)
- kcnh4b (potassium voltage-gated channel subfamily H member 4b)
- kcnh5b (potassium voltage-gated channel subfamily H member 5b)
- kcnh7a (potassium voltage-gated channel subfamily H member 7a)
- kcnh7b (potassium channel, voltage gated eag related subfamily H, member 7b)
- kcnh8 (potassium voltage-gated channel subfamily H member 8)
- kcnj10a (potassium inwardly rectifying channel subfamily J member 10a)
- kcnj10b (potassium inwardly rectifying channel subfamily J member 10b)
- kcnj12a (potassium inwardly rectifying channel subfamily J member 12a)
- kcnj12b (potassium inwardly rectifying channel subfamily J member 12b)
- kcnj14 (potassium inwardly rectifying channel subfamily J member 14)
- kcnj15 (potassium inwardly rectifying channel subfamily J member 15)
- kcnj16a (potassium inwardly rectifying channel subfamily J member 16a)
- kcnj19a (potassium inwardly rectifying channel subfamily J member 19a)
- kcnj19b (potassium inwardly rectifying channel subfamily J member 19b)
- kcnj1a.1 (potassium inwardly rectifying channel subfamily J member 1a, tandem duplicate 1)
- kcnj1a.2 (potassium inwardly rectifying channel subfamily J member 1a, tandem duplicate 2)
- kcnj1a.3 (potassium inwardly rectifying channel subfamily J member 1a, tandem duplicate 3)
- kcnj1a.4 (potassium inwardly rectifying channel subfamily J member 1a, tandem duplicate 4)
- kcnj1a.6 (potassium inwardly rectifying channel subfamily J member 1a, tandem duplicate 6)
- kcnj20 (potassium inwardly rectifying channel subfamily J member 20)
- kcnj2b (potassium inwardly rectifying channel subfamily J member 2b)
- kcnj3a (potassium inwardly rectifying channel subfamily J member 3a)
- kcnj3b (potassium inwardly rectifying channel subfamily J member 3b)
- kcnj4 (potassium inwardly rectifying channel subfamily J member 4)
- kcnj5 (potassium inwardly rectifying channel subfamily J member 5)
- kcnj6 (potassium inwardly rectifying channel subfamily J member 6)
- kcnj9 (potassium inwardly rectifying channel subfamily J member 9)
- kcnk10b (potassium two pore domain channel subfamily K member 10b)
- kcnk12 (potassium two pore domain channel subfamily K member 12)
- kcnk12l (potassium channel, subfamily K, member 12 like)
- kcnk15 (potassium channel, subfamily K, member 15)
- kcnk1b (potassium two pore domain channel subfamily K member 1b)
- kcnk20 (potassium channel, subfamily K, member 20)
- kcnk2b (potassium two pore domain channel subfamily K member 2b)
- kcnk3a (potassium two pore domain channel subfamily K member 3a)
- kcnk3b (potassium two pore domain channel subfamily K member 3b)
- kcnk4a (potassium two pore domain channel subfamily K member 4a)
- kcnk4b (potassium two pore domain channel subfamily K member 4b)
- kcnk5a (potassium two pore domain channel subfamily K member 5a)
- kcnk6 (potassium two pore domain channel subfamily K member 6)
- kcnk7 (potassium two pore domain channel subfamily K member 7)
- kcnk9 (potassium two pore domain channel subfamily K member 9)
- kcnma1a (potassium calcium-activated channel subfamily M alpha 1a)
- kcnmb3 (potassium calcium-activated channel subfamily M regulatory beta subunit 3)
- kcnn1a (potassium calcium-activated channel subfamily N member 1a)
- kcnn1b (potassium calcium-activated channel subfamily N member 1b)
- kcnn2 (potassium calcium-activated channel subfamily N member 2)
- kcnn3 (potassium calcium-activated channel subfamily N member 3)
- kcnn4 (potassium intermediate/small conductance calcium-activated channel, subfamily N, member 4)
- kcnq1.1 (potassium voltage-gated channel subfamily Q member 1, tandem duplicate 1)
- kcnq1.2 (potassium voltage-gated channel, KQT-like subfamily, member 1.2)
- kcnq2a (potassium voltage-gated channel subfamily Q member 2a)
- kcnq2b (potassium voltage-gated channel subfamily Q member 2b)
- kcnq3 (potassium voltage-gated channel subfamily Q member 3)
- kcnq4 (potassium voltage-gated channel subfamily Q member 4)
- kcnq5a (potassium voltage-gated channel subfamily Q member 5a)
- kcnq5b (potassium voltage-gated channel subfamily Q member 5b)
- kcnv1 (potassium voltage-gated channel modifier subfamily V member 1)
- kcnv2a (potassium voltage-gated channel modifier subfamily V member 2a)
- kcnv2b (potassium voltage-gated channel modifier subfamily V member 2b)
- letm1 (leucine zipper and EF-hand containing transmembrane protein 1)
- pkd2 (polycystic kidney disease 2)
- pkd2l1 (polycystic kidney disease 2-like 1)
- s100p (S100 calcium binding protein P)
- si:ch211-264f5.8 (si:ch211-264f5.8)
- si:ch73-334d15.4 (si:ch73-334d15.4)
- si:dkey-43k4.5 (si:dkey-43k4.5)
- si:rp71-39b20.4 (si:rp71-39b20.4)
- slc12a1 (solute carrier family 12 member 1)
- slc12a10.2 (solute carrier family 12 member 10, tandem duplicate 2)
- slc12a10.3 (solute carrier family 12 member 10, tandem duplicate 3)
- slc12a2 (solute carrier family 12 member 2)
- slc12a3 (solute carrier family 12 member 3)
- slc12a4 (solute carrier family 12 member 4)
- slc12a5a (solute carrier family 12 member 5a)
- slc12a5b (solute carrier family 12 member 5b)
- slc12a6 (solute carrier family 12 member 6)
- slc12a7a (solute carrier family 12 member 7a)
- slc12a7b (solute carrier family 12 member 7b)
- slc12a8 (solute carrier family 12 member 8)
- slc12a9 (solute carrier family 12 member 9)
- slc17a6a (solute carrier family 17 member 6a)
- slc17a6b (solute carrier family 17 member 6b)
- slc24a1 (solute carrier family 24 member 1)
- slc24a2b (solute carrier family 24 member 2b)
- slc24a3 (solute carrier family 24 member 3)
- slc24a4a (solute carrier family 24 member 4a)
- slc24a4b (solute carrier family 24 member 4b)
- slc9d1 (solute carrier family 9 member D1)
- snap25a (synaptosome associated protein 25a)
- snap25b (synaptosome associated protein 25b)
- tmem175 (transmembrane protein 175)
- tmem38a (transmembrane protein 38A)
- zgc:153039 (zgc:153039)
